AP002754.2 (long independently transcribed non-coding RNA 3144)
Homo sapiens, LncTarD

Positively regulated targets (1):
- RAPSN (receptor associated protein of the synapse): Colorectal cancer, cell proliferation(+);cell growth(+); PMID 32127356
